# mitochondrial intermembrane space

Organism: Homo sapiens
Source: Gene Ontology annotations
Aspect: cellular component
Evidence codes: EXP inferred from experiment; IBA biological aspect of ancestor; IDA direct assay; IEA electronic annotation; IGI genetic interaction; IMP mutant phenotype; ISS sequence or structural similarity; NAS non-traceable author statement; TAS traceable author statement

The region between the inner and outer lipid bilayers of the mitochondrial envelope.

Genes annotated directly (67):
- AGK (acylglycerol kinase): located in, IDA PMID:28712724; IDA PMID:28712726; IEA
- AIFM1 (apoptosis inducing factor mitochondria associated 1): located in, IDA PMID:15775970; EXP PMID:20111043; IMP PMID:20111043; EXP PMID:24914854; 2 more
- AK2 (adenylate kinase 2): located in, TAS; IEA
- AKT1 (AKT serine/threonine kinase 1): is active in, ISS; IEA | located in, ISS; IEA
- ALPL (alkaline phosphatase, biomineralization associated): is active in, ISS; IEA | located in, ISS; IEA
- ARL2 (ARF like GTPase 2): located in, IDA PMID:11809823; IEA
- ARL2BP (ARF like GTPase 2 binding protein): is active in, IBA | located in, IDA PMID:11809823; IEA
- BLOC1S1 (biogenesis of lysosomal organelles complex 1 subunit 1): located in, IDA PMID:22309213; IEA
- CCS (copper chaperone for superoxide dismutase): is active in, IDA PMID:24026195
- CEP89 (centrosomal protein 89): located in, IDA PMID:23575228; IEA
- CHCHD10 (coiled-coil-helix-coiled-coil-helix domain containing 10): located in, IDA PMID:24934289; IEA
- CHCHD2 (coiled-coil-helix-coiled-coil-helix domain containing 2): located in, IDA PMID:25662902; IEA
- CHCHD4 (coiled-coil-helix-coiled-coil-helix domain containing 4): is active in, IMP PMID:37159021; IBA | located in, IDA PMID:16185709; EXP PMID:23676665; IDA PMID:26004228; IEA
- CIAPIN1 (cytokine induced apoptosis inhibitor 1): located in, EXP PMID:21700214; IEA
- CLPB (ClpB family mitochondrial disaggregase): located in, EXP PMID:25597510; IDA PMID:31522117; IDA PMID:32866687; IMP PMID:34115842; 1 more
- CMC1 (C-X9-C motif containing 1): is active in, IDA PMID:28082314
- CMC4 (C-X9-C motif containing 4): is active in, IBA
- COA6 (cytochrome c oxidase assembly factor 6): located in, IDA PMID:25339201; EXP PMID:25959673; IEA
- COA7 (cytochrome c oxidase assembly factor 7): is active in, IDA PMID:24333015; IBA | located in, IDA PMID:30885959; IEA
- COX17 (cytochrome c oxidase copper chaperone COX17): is active in, IBA | located in, IDA PMID:19393246; TAS; IEA
- COX19 (cytochrome c oxidase assembly factor COX19): is active in, IBA | located in, IDA PMID:23345593; IDA PMID:23676665; TAS; IEA
- COX4I1 (cytochrome c oxidase subunit 4I1): located in, TAS; IEA
- COX4I2 (cytochrome c oxidase subunit 4I2): located in, TAS; IEA
- CPOX (coproporphyrinogen oxidase): is active in, IEA | located in, TAS; ISS; IEA
- CPT1B (carnitine palmitoyltransferase 1B): is active in, IEA
- CYCS (cytochrome c, somatic): is active in, IBA | located in, IDA PMID:19393246; TAS PMID:8689682; TAS; IEA
- DIABLO (diablo IAP-binding mitochondrial protein): located in, TAS PMID:18309324; TAS
- FBXL4 (F-box and leucine rich repeat protein 4): located in, IDA PMID:23993194
- GATM (glycine amidinotransferase): is active in, IBA | located in, IDA PMID:9218780; TAS
- HAX1 (HCLS1 associated protein X-1): located in, IDA PMID:17008324
- HSD3B1 (hydroxy-delta-5-steroid dehydrogenase, 3 beta- and steroid delta-isomerase 1): located in, IDA PMID:8274411
- HSD3B2 (hydroxy-delta-5-steroid dehydrogenase, 3 beta- and steroid delta-isomerase 2): located in, ISS
- HTRA2 (HtrA serine peptidase 2): located in, IDA PMID:15044455; TAS; IEA
- MICU1 (mitochondrial calcium uptake 1): located in, EXP PMID:23747253; IDA PMID:24231807; IDA PMID:24560927; EXP PMID:26387864; 2 more
- MICU2 (mitochondrial calcium uptake 2): located in, IDA PMID:24231807; IDA PMID:24560927; EXP PMID:26774479; EXP PMID:27099988; 1 more
- MYOC (myocilin): located in, IDA PMID:17516541; IEA
- NDUFA8 (NADH:ubiquinone oxidoreductase subunit A8): located in, IDA PMID:21310150; IEA
- NDUFB7 (NADH:ubiquinone oxidoreductase subunit B7): located in, IDA PMID:21310150; IEA
- NDUFS1 (NADH:ubiquinone oxidoreductase core subunit S1): located in, IDA PMID:15186778
- NME4 (NME/NM23 nucleoside diphosphate kinase 4): located in, EXP PMID:10799505; IDA PMID:18635542; IDA PMID:23150663; IEA
- OMA1 (OMA1 zinc metallopeptidase): is active in, IDA PMID:32132706; IDA PMID:32132707
- OPA1 (OPA1 mitochondrial dynamin like GTPase): is active in, IDA PMID:32228866; IDA PMID:37612504; IDA PMID:37612506; IBA | located in, IDA PMID:17008324; EXP PMID:32228866; EXP PMID:37612504; EXP PMID:37612506; 2 more
- PANK2 (pantothenate kinase 2): is active in, IEA | located in, IDA PMID:23152917; TAS; IEA
- PINK1 (PTEN induced kinase 1): located in, IDA PMID:17579517; IDA PMID:21426348; TAS
- PNPT1 (polyribonucleotide nucleotidyltransferase 1): located in, IDA PMID:16966381; IEA
- PPOX (protoporphyrinogen oxidase): is active in, IEA | located in, TAS
- PRELID1 (PRELI domain containing 1): is active in, IBA | located in, EXP PMID:14640972; EXP PMID:18945965; IDA PMID:21364629; EXP PMID:23931759; 2 more
- PRELID3B (PRELI domain containing 3B): is active in, IGI with FB:FBgn0029161 PMID:39680501; IBA | located in, IEA
- REXO2 (RNA exonuclease 2): located in, IDA PMID:23741365; IEA
- RNASET2 (ribonuclease T2): located in, EXP PMID:28730546; EXP PMID:30184494; EXP PMID:30385512; IEA
- SIRT5 (sirtuin 5): located in, IDA PMID:18680753; IEA
- SOD1 (superoxide dismutase 1): is active in, IDA PMID:24026195 | located in, TAS
- STARD7 (StAR related lipid transfer domain containing 7): is active in, IDA PMID:29301859 | located in, IDA PMID:29301859; IEA
- STOML2 (stomatin like 2): located in, IDA PMID:17121834; IEA
- TAFAZZIN (tafazzin, phospholipid-lysophospholipid transacylase): located in, IDA PMID:26908608
- THEM4 (thioesterase superfamily member 4): located in, EXP PMID:19168129; EXP PMID:19604401; IEA
- TIMCC (TIM double twin CX3C motif chaperone): located in, IDA PMID:41109133; IEA
- TIMM10 (translocase of inner mitochondrial membrane 10): located in, IDA PMID:14726512; TAS PMID:14726512; NAS PMID:16387659
- TIMM10B (translocase of inner mitochondrial membrane 10B): located in, IDA PMID:14726512; TAS PMID:14726512
- TIMM13 (translocase of inner mitochondrial membrane 13): located in, NAS PMID:11956200
- TIMM23 (translocase of inner mitochondrial membrane 23): located in, IDA PMID:15044455
- TIMM29 (translocase of inner mitochondrial membrane 29): located in, IDA PMID:27554484
- TIMM8A (translocase of inner mitochondrial membrane 8A): located in, NAS PMID:11956200; IDA PMID:14726512
- TIMM8B (translocase of inner mitochondrial membrane 8 homolog B): located in, NAS PMID:11956200
- TIMM9 (translocase of inner mitochondrial membrane 9): located in, IDA PMID:14726512; TAS PMID:14726512; NAS PMID:16387659
- TRAP1 (TNF receptor associated protein 1): located in, ISS PMID:17579517
- TRIAP1 (TP53 regulated inhibitor of apoptosis 1): is active in, IBA | located in, IDA PMID:23931759; TAS; IEA

Genes annotated directly: located in, ISS; IEA (5):
MICU3, NLN, STMP1, SUOX, UQCC2

Genes annotated directly: located in, IEA (12):
- CDC25C (cell division cycle 25C)
- CHCHD7 (coiled-coil-helix-coiled-coil-helix domain containing 7)
- COA5 (cytochrome c oxidase assembly factor 5)
- FGR (FGR proto-oncogene, Src family tyrosine kinase)
- FKBP10 (FKBP prolyl isomerase 10)
- GFER (growth factor, augmenter of liver regeneration)
- GOLPH3 (golgi phosphoprotein 3)
- IMMT (inner membrane mitochondrial protein)
- MIX23 (mitochondrial matrix import factor 23)
- NBR1 (NBR1 autophagy cargo receptor)
- NDUFS5 (NADH:ubiquinone oxidoreductase subunit S5)
- PARK7 (Parkinsonism associated deglycase)

Genes annotated directly: located in, TAS (4):
- TIMM21 (translocase of inner mitochondrial membrane 21)
- COX6C (cytochrome c oxidase subunit 6C)
- COX5A (cytochrome c oxidase subunit 5A)
- STAR (steroidogenic acute regulatory protein)

Genes annotated directly: is active in, IBA | located in, IEA (4):
- CHCHD5 (coiled-coil-helix-coiled-coil-helix domain containing 5)
- COA4 (cytochrome c oxidase assembly factor 4 homolog)
- PRELID2 (PRELI domain containing 2)
- PRELID3A (PRELI domain containing 3A)

Complexes and other annotated entities (4):
- TIM8A-TIM13 mitochondrial intermembrane space protein transporter complex: located in, NAS PMID:11956200
- TIM8B-TIM13 mitochondrial intermembrane space protein transporter complex: located in, NAS PMID:11956200
- TIM9-TIM10 mitochondrial intermembrane space protein transporter complex: located in, NAS PMID:16387659
- TIM9-TIM10-TIM10B mitochondrial intermembrane space protein transporter complex: located in, IDA PMID:14726512

Identifier: GO:0005758
Synonyms: mitochondrial envelope lumen
Parent terms: is a organelle envelope lumen; part of mitochondrial envelope
Child terms with annotated genes: mitochondrial intermembrane space chaperone complex (6)
